Organism: Homo sapiens
Source: miEAA, miRTarBase mature

microRNAs (88):
- hsa-miR-1273h-5p
- hsa-miR-1244
- hsa-miR-624-5p
- hsa-miR-196b-5p
- hsa-miR-3934-5p
- hsa-miR-6516-5p
- hsa-miR-6821-3p
- hsa-miR-764
- hsa-miR-3190-5p
- hsa-miR-4738-3p
- hsa-miR-6747-3p
- hsa-miR-30b-3p
- hsa-miR-30c-2-3p
- hsa-let-7c-5p
- hsa-miR-7106-5p
- hsa-miR-378a-5p
- hsa-miR-4316
- hsa-miR-548ai
- hsa-miR-4500
- hsa-miR-6086
- hsa-miR-9-5p
- hsa-miR-4312
- hsa-miR-3689c
- hsa-miR-1910-3p
- hsa-miR-149-3p
- hsa-miR-450a-1-3p
- hsa-miR-30c-1-3p
- hsa-miR-561-3p
- hsa-miR-3122
- hsa-let-7g-5p
- hsa-miR-3913-5p
- hsa-miR-4537
- hsa-miR-455-3p
- hsa-miR-196a-5p
- hsa-let-7i-5p
- hsa-miR-4684-5p
- hsa-let-7f-5p
- hsa-miR-6790-3p
- hsa-miR-4536-5p
- hsa-miR-1827
- hsa-miR-6779-5p
- hsa-miR-638
- hsa-miR-6811-3p
- hsa-miR-649
- hsa-miR-4677-3p
- hsa-miR-6499-3p
- hsa-miR-92a-3p
- hsa-miR-6513-5p
- hsa-miR-1294
- hsa-let-7d-5p
- hsa-miR-98-5p
- hsa-miR-6799-5p
- hsa-miR-6785-5p
- hsa-miR-6511a-5p
- hsa-miR-3689b-3p
- hsa-miR-4267
- hsa-miR-302f
- hsa-miR-4793-3p
- hsa-let-7a-5p
- hsa-miR-4257
- hsa-miR-548ag
- hsa-miR-6840-3p
- hsa-miR-944
- hsa-miR-548s
- hsa-miR-3926
- hsa-miR-3689a-3p
- hsa-miR-6883-5p
- hsa-let-7b-5p
- hsa-miR-7703
- hsa-miR-4728-5p
- hsa-miR-4458
- hsa-miR-6788-5p
- hsa-miR-219b-3p
- hsa-miR-570-5p
- hsa-miR-887-5p
- hsa-let-7e-5p
- hsa-miR-7847-3p
- hsa-miR-7977
- hsa-miR-548ba
- hsa-miR-377-5p
- hsa-miR-6780a-5p
- hsa-miR-6847-3p
- hsa-miR-125a-3p
- hsa-miR-2467-3p
- hsa-miR-16-5p
- hsa-miR-4795-5p
- hsa-miR-155-5p
- hsa-miR-298

microRNA set: NUP155
